# D-xylose metabolic process

Organism: Gallus gallus
Source: Gene Ontology annotations
Aspect: biological process
Evidence codes: IEA electronic annotation

The chemical reactions and pathways involving D-xylose, a naturally occurring plant polysaccharide.

Genes annotated directly (2):
- UXS1 (UDP-glucuronate decarboxylase 1): involved in, IEA
- XYLB (xylulokinase): involved in, IEA

Further genes annotated to more specific terms (1):
- DHDH (dihydrodiol dehydrogenase)

Identifier: GO:0042732
Synonyms: D-xylose metabolism
Parent terms: is a pentose metabolic process
Child terms with annotated genes: D-xylose catabolic process (1)
